Life stage: L1 larva Ce (part 2 of 2)
Species: Caenorhabditis elegans
Database: WormBase development annotations
Description: The first stage larva. At 25 Centigrade, it ranges 14-25.5 hours after fertilization, 0-11.5 hours after hatch.
Identifier: WBls:0000024
Parent terms: is a occurrent; is a L1; part of larva Ce

Genes expressed at this stage, continued:
- nhr-6: WBPaper00006412
- nhr-60: WBPaper00030774
- nhr-67: WBPaper00006412; WBPaper00029055; WBPaper00029327; 2 more
- nhr-69: WBPaper00006412; WBPaper00040812
- nhr-85: WBPaper00006412
- nhx-1: WBPaper00005421
- nhx-2: WBPaper00005281; WBPaper00005421
- nipi-4: WBPaper00040946
- nlg-1: WBPaper00046504
- nlp-12: WBPaper00027213
- nlr-1: WBPaper00037763
- nmy-2: WBPaper00051366
- nphp-1: WBPaper00025119
- nphp-2: WBPaper00040842
- nphp-4: WBPaper00025119
- npr-1: WBPaper00005512
- npr-5: WBPaper00033064
- npr-9: WBPaper00031455
- nrde-3: WBPaper00067134
- nrx-1: WBPaper00037763
- nsy-1: WBPaper00004669
- nsy-4: WBPaper00028384
- nud-1 (Nuclear migration protein nudC): WBPaper00004895
- num-1: WBPaper00004638; WBPaper00005281
- odc-1: WBPaper00024333
- odd-1: WBPaper00006353; WBPaper00029055
- odd-2: WBPaper00006353
- oig-1: WBPaper00024970; WBPaper00046950; WBPaper00048563
- osm-11: WBPaper00032102
- osm-5: WBPaper00004603
- osm-6: WBPaper00002980; WBPaper00029055
- osr-1: WBPaper00013472
- ost-1: WBPaper00001812; WBPaper00005281
- pad-2: WBPaper00024260
- pag-3: WBPaper00002800; WBPaper00005229
- pak-1: WBPaper00003060
- pam-1: WBPaper00006165
- pan-1: WBPaper00040830; WBPaper00061377
- paqr-1: WBPaper00039827
- paqr-2: WBPaper00039827
- paqr-3: WBPaper00039827
- parn-1: WBPaper00049279
- pat-4: WBPaper00005261
- pat-9: WBPaper00041122
- pax-3: WBPaper00049356
- pbo-1: WBPaper00040129
- pcm-1: WBPaper00032321
- pcn-1: WBPaper00066425
- pcs-1: WBPaper00005281; WBPaper00024493
- pde-4: WBPaper00053207
- pdf-1: WBPaper00035124
- pdf-2: WBPaper00035124
- pdi-3 (Protein disulfide-isomerase): WBPaper00005704
- pdr-1: WBPaper00026844
- peb-1: WBPaper00004526; WBPaper00024643
- pen-2: WBPaper00005374
- pes-1: WBPaper00042262
- pes-4: WBPaper00001752
- pes-8: WBPaper00001752
- pfn-1: WBPaper00026958
- pfn-3: WBPaper00026958
- pgl-1: WBPaper00024251
- pgl-2: WBPaper00024251
- pgl-3: WBPaper00024251
- pgp-1: WBPaper00001717
- pgp-12: WBPaper00024561; WBPaper00026805
- pgp-13: WBPaper00024561
- pgp-2: WBPaper00028970
- pgp-3: WBPaper00001717
- pgp-6: WBPaper00024561
- pgrn-1: WBPaper00038205
- pha-1: WBPaper00024215
- pha-4 (Defective pharyngeal development protein 4): WBPaper00002565
- phaf-1: WBPaper00066888
- phb-1: WBPaper00035277
- phb-2: WBPaper00035277
- phf-5: WBPaper00005466
- phg-1: WBPaper00005230
- phy-4: WBPaper00031524
- pig-1: WBPaper00027680
- pink-1: WBPaper00032949
- pkc-2: WBPaper00002733
- plx-1: WBPaper00005257; WBPaper00013415
- plx-2: WBPaper00006490
- pmr-1: WBPaper00024915
- pmt-1: WBPaper00038215
- png-1: WBPaper00035880
- pop-1: WBPaper00002998; WBPaper00029055
- pph-5: WBPaper00040142
- ppk-3: WBPaper00027709
- pps-1 (Sulfate adenylyltransferase): WBPaper00027123
- pqbp-1.1: WBPaper00032449
- pqbp-1.2: WBPaper00024977
- prdx-2: WBPaper00006517; WBPaper00032399
- prg-1: WBPaper00031961; WBPaper00031962
- prg-2: WBPaper00031962
- prmt-1: WBPaper00038379
- pros-1 (Homeobox protein prospero homolog 1): WBPaper00029055; WBPaper00041965
- prps-1: WBPaper00056826
- prx-1: WBPaper00004835
- prx-6 (Peroxisomal ATPase PEX1): WBPaper00004835
- pst-1: WBPaper00035477
- pst-2: WBPaper00035477
- ptc-3 (Protein patched homolog 3): WBPaper00037993
- ptp-3: WBPaper00005259
- ptp-5.1: WBPaper00033469
- ptr-4: WBPaper00062109
- puf-8: WBPaper00032448
- pvf-1: WBPaper00044133
- pxf-1 (Rap guanine nucleotide exchange factor;Rap guanine nucleotide exchange factor 2): WBPaper00024891
- pxn-2: WBPaper00037647
- pyp-1: WBPaper00031169
- pyr-1: WBPaper00031153
- qua-1: WBPaper00026763; WBPaper00027129
- R07B1.9: WBPaper00024505
- R09B5.11: WBPaper00042558
- ral-1: WBPaper00038000
- rbd-1 (RRM domain-containing protein): WBPaper00006468
- rbx-1: WBPaper00006218
- rcan-1: WBPaper00005829
- rcq-5: WBPaper00006268
- rdy-2: WBPaper00028924
- ref-2: WBPaper00005355; WBPaper00029055
- ret-1: WBPaper00005282
- rfl-1: WBPaper00033469
- rfp-1 (E3 ubiquitin-protein ligase bre-1): WBPaper00006398
- rga-2: WBPaper00030733
- rgef-1: WBPaper00004727
- rhr-1: WBPaper00027209
- rhr-2: WBPaper00027209
- rhy-1: WBPaper00028496
- rict-1: WBPaper00032966
- rig-5: WBPaper00046353
- rips-1: WBPaper00026629
- rncs-1: WBPaper00032126
- rnf-5: WBPaper00024208
- rnh-1.0: WBPaper00027023
- rnp-4: WBPaper00006367
- rnp-8 (RRM domain-containing protein): WBPaper00033205
- rnr-1: WBPaper00026839
- rnt-1: WBPaper00005040; WBPaper00026860; WBPaper00029055; 1 more
- rol-6: WBPaper00001951; WBPaper00026926
- rrc-1: WBPaper00029289
- rsp-1: WBPaper00001821
- sad-1: WBPaper00004523
- sam-10: WBPaper00037849
- sams-1: WBPaper00038215
- sas-4: WBPaper00045959
- sax-3: WBPaper00002997
- sax-7 (Fibronectin type-III domain-containing protein;Neuroglian): WBPaper00044290
- sca-1: WBPaper00004979
- scc-1: WBPaper00005937
- scl-2: WBPaper00040808
- sdc-3: WBPaper00001691
- sdf-9: WBPaper00006015
- sea-2: WBPaper00038300
- sel-1: WBPaper00002660
- sel-10: WBPaper00033469
- sem-4: WBPaper00053860
- sem-5: WBPaper00027119
- ser-7: WBPaper00006080
- set-1: WBPaper00005352
- set-2: WBPaper00005020; WBPaper00032309
- set-26: WBPaper00040568
- set-32: WBPaper00055784
- set-9: WBPaper00040568
- shc-1: WBPaper00032241
- sid-1: WBPaper00005171
- sig-7: WBPaper00029387
- sin-3: WBPaper00029394
- sir-2.1 (NAD-dependent protein deacetylase sir-2.1): WBPaper00026947
- skn-1: WBPaper00006024; WBPaper00037946
- skp-1: WBPaper00005345
- skr-1: WBPaper00005128
- skr-7: WBPaper00005128; WBPaper00026926
- slcf-1: WBPaper00037741
- sli-1 (E3 ubiquitin-protein ligase CBL): WBPaper00041856
- slo-2: WBPaper00003795
- slr-2: WBPaper00031832
- sma-1: WBPaper00025184
- sma-3: WBPaper00005567
- sma-5: WBPaper00025246
- sma-6: WBPaper00005021
- sma-9: WBPaper00006346
- smd-1: WBPaper00024333
- smf-1: WBPaper00035485
- smf-2: WBPaper00035485
- smf-3: WBPaper00035485
- smi-1: WBPaper00028478
- smo-1: WBPaper00024467
- smp-1: WBPaper00005258
- smp-2: WBPaper00005258
- snap-29: WBPaper00005281; WBPaper00038394
- snf-11: WBPaper00024600
- snf-12: WBPaper00038424
- sng-1: WBPaper00039786
- snr-1: WBPaper00026926
- snx-1: WBPaper00035888
- soc-1: WBPaper00004943
- somi-1 (Zinc finger protein somi-1): WBPaper00040280
- sop-2: WBPaper00005924
- sor-3: WBPaper00028988
- sox-2 (HMG box domain-containing protein;Transcription factor sox-2): WBPaper00058960
- spd-2: WBPaper00013411; WBPaper00045959
- spl-1: WBPaper00005941
- spon-1 (Spondin-1): WBPaper00032007; WBPaper00049621
- spp-5: WBPaper00066889
- spr-3: WBPaper00005903
- spr-5: WBPaper00005564
- sqt-1: WBPaper00001951; WBPaper00002512
- sqt-3: WBPaper00002512; WBPaper00027067
- srd-1: WBPaper00004878
- srf-3: WBPaper00024246
- srg-36: WBPaper00040097
- srg-37: WBPaper00040097
- srgp-1: WBPaper00037900
- srp-2: WBPaper00006476
- srp-3: WBPaper00027205
- ssu-1: WBPaper00027189
- sta-1: WBPaper00027021; WBPaper00029055
- sta-2: WBPaper00038424
- stau-1: WBPaper00041771
- stip-1: WBPaper00029100
- stn-1: WBPaper00006127
- str-2: WBPaper00003760; WBPaper00004878
- str-3: WBPaper00004878
- strm-1: WBPaper00034639
- such-1: WBPaper00037671
- suf-1: WBPaper00002427
- sun-1: WBPaper00006526
- sup-26: WBPaper00037660
- sup-35: WBPaper00029055; WBPaper00033464
- sup-37: WBPaper00041001
- sup-9: WBPaper00006135
- suro-1: WBPaper00037824
- sut-1 (SUppressor of Tau pathology): WBPaper00030773
- swan-1: WBPaper00028497
- swsn-2.2: WBPaper00042069
- swsn-4: WBPaper00004350; WBPaper00049661
- syd-1: WBPaper00005543
- syx-4: WBPaper00003608
- tat-1: WBPaper00037899
- tat-2: WBPaper00040902; WBPaper00032240
- tat-3: WBPaper00032240
- tat-5: WBPaper00032240
- tax-2: WBPaper00002584
- tax-6: WBPaper00005483; WBPaper00024454
- tba-1: WBPaper00002176
- tba-2: WBPaper00001859
- tba-6: WBPaper00013115
- tbb-2: WBPaper00006305; WBPaper00027758
- tbc-18: WBPaper00025169
- tbc-2: WBPaper00034674
- tbg-1: WBPaper00028890
- tbh-1: WBPaper00062153
- tbx-2: WBPaper00006381; WBPaper00027631; WBPaper00028546
- ten-1 (EGF-like domain-containing protein;Teneurin-1;Tox-GHH domain-containing protein): WBPaper00036313
- tlp-1: WBPaper00005188; WBPaper00029055
- tmem-135: WBPaper00037872
- tni-1: WBPaper00025009
- tni-3: WBPaper00025009
- tni-4: WBPaper00006358; WBPaper00025009
- tofu-6: WBPaper00028911
- tph-1: WBPaper00003903; WBPaper00031671
- tpst-1: WBPaper00024673
- tra-1: WBPaper00006485
- tra-4: WBPaper00028554; WBPaper00029055
- trak-1: WBPaper00031987
- trim-21: WBPaper00064325
- trr-1: WBPaper00013412
- trx-1: WBPaper00026964; WBPaper00026991
- tsp-17: WBPaper00046082
- ttn-1: WBPaper00005546
- ttr-11: WBPaper00055000
- ttr-33: WBPaper00053620
- txdc-9: WBPaper00006406
- tyms-1: WBPaper00026791
- ubc-25: WBPaper00005882
- ubq-1: WBPaper00001535
- ubq-2: WBPaper00002284
- uev-1: WBPaper00037956
- ufd-2: WBPaper00024334
- uggt-1: WBPaper00027758; WBPaper00040397
- uggt-2: WBPaper00040397
- unc-1: WBPaper00003828
- unc-10: WBPaper00004891
- unc-103: WBPaper00005799
- unc-108: WBPaper00031470; WBPaper00031498
- unc-119: WBPaper00002306
- unc-130 (Forkhead box protein unc-130): WBPaper00004379; WBPaper00037946
- unc-15: WBPaper00001014; WBPaper00001245
- unc-18: WBPaper00001821
- unc-2: WBPaper00006005
- unc-27: WBPaper00006358; WBPaper00025009; WBPaper00027335
- unc-3: WBPaper00032217; WBPaper00046563
- unc-32: WBPaper00002318; WBPaper00004601
- unc-37 (Transcription factor unc-37): WBPaper00036225
- unc-39: WBPaper00024327; WBPaper00029055
- unc-4: WBPaper00006176; WBPaper00029055
- unc-40: WBPaper00057287
- unc-44: WBPaper00050654
- unc-51: WBPaper00002050
- unc-53 (Adapter protein unc-53;Calponin-homology (CH) domain-containing protein): WBPaper00005353; WBPaper00032514
- unc-54: WBPaper00005281; WBPaper00026926
- unc-59: WBPaper00006087
- unc-6: WBPaper00053702; WBPaper00056066
- unc-60: WBPaper00005168; WBPaper00005824
- unc-61: WBPaper00006087
- unc-62: WBPaper00035102
- unc-68: WBPaper00005595
- unc-7: WBPaper00033138
- unc-71: WBPaper00002626
- unc-75: WBPaper00006029
- unc-83: WBPaper00005053
- unc-84: WBPaper00005172
- unc-85: WBPaper00031891
- unc-86: WBPaper00001357
- unc-96: WBPaper00027703
- unc-97: WBPaper00003361
- unc-98: WBPaper00005938; WBPaper00029055
- upb-1: WBPaper00037116
- vab-19: WBPaper00006290
- vab-23: WBPaper00040292
- vab-3: WBPaper00029055; WBPaper00031561
- vab-7: WBPaper00002462; WBPaper00005153; WBPaper00029055
- vbh-1: WBPaper00041165
- vem-1: WBPaper00024484
- ver-1: WBPaper00005430
- vha-17: WBPaper00026591
- vha-5: WBPaper00028924
- vha-6: WBPaper00004601; WBPaper00004842
- vha-8: WBPaper00006007; WBPaper00027625
- vhp-1: WBPaper00024218
- vig-1 (Hyaluronan/mRNA-binding protein domain-containing protein): WBPaper00032200
- vms-1: WBPaper00037927
- vps-18: WBPaper00032272
- vps-32.1: WBPaper00033139
- vps-34: WBPaper00005216
- vps-35: WBPaper00027192
- vrk-1: WBPaper00035100
- wdr-5.1: WBPaper00032309
- wee-1.3: WBPaper00005504
- wrn-1: WBPaper00024206
- wts-1: WBPaper00034726
- xbp-1: WBPaper00024285; WBPaper00029055
- xnp-1 (Transcriptional regulator ATRX homolog): WBPaper00024322; WBPaper00024692
- xpc-1 (XPC (Xeroderma Pigmentosum group C) DNA repair gene homolog): WBPaper00057093
- xpf-1: WBPaper00024359
- Y41C4A.11: WBPaper00044857
- zag-1: WBPaper00006104; WBPaper00006106; WBPaper00029055
- ZC204.12: WBPaper00027683
- ZC506.1: WBPaper00062528
- zip-10: WBPaper00029055; WBPaper00029226
- ztf-1: WBPaper00027683
- ztf-2: WBPaper00027683
- ztf-6: WBPaper00027683; WBPaper00029055; WBPaper00053268
- zyg-8: WBPaper00041513

Genes expressed at this stage (4):
- cpna-2 (Copine family protein 2)
- igcm-2 (B-cell receptor CD22-like)
- mct-4 (MFS domain-containing protein;Major facilitator superfamily (MFS) profile domain-containing protein)
- rig-4 (Protein sidekick homolog)

Genes expressed at this stage: WBPaper00000873 (4):
cal-5, gyg-1, pnk-4, spp-14

Genes expressed at this stage: WBPaper00002318 (12):
arrd-15, B0303.11, bre-3, cls-3, dhrr-1, F54C9.9, ikke-1, K02D10.1, magu-4, rpia-1, trp-1, ufc-1

Genes expressed at this stage: WBPaper00002319 (11):
- aex-2 (G-protein coupled receptor aex-2)
- B0272.3 (putative 3-hydroxyacyl-CoA dehydrogenase B0272.3)
- B0272.4 (enoyl-CoA hydratase/isomerase family protein)
- F49E2.5 (Nucleolar protein 16;Translation initiation factor IF-2)
- F59B10.3 (uncharacterized protein)
- F59B2.11 (pseudo)
- F59B2.12 (uncharacterized protein)
- rab-6.1 (Ras-related protein rab-6.1)
- sqr-1 (G-protein coupled receptors family 1 profile domain-containing protein;Putative G-protein coupled receptor F59B2.13)
- T14B1.1 (DUF4116 domain-containing protein)
- ZK899.2 (DUF7802 domain-containing protein)

Genes expressed at this stage: WBPaper00002373 (4):
cpr-6, cpr-5, cpr-3, cpr-4

Genes expressed at this stage: WBPaper00003717 (6):
grd-1, wrt-2, wrt-3, wrt-5, wrt-6, wrt-8

Genes expressed at this stage: WBPaper00004623 (12):
- ins-1 (Insulin-like peptide INSL5)
- ins-11 (B-chain-like peptide)
- ins-2 (putative insulin-like peptide beta-type 2)
- ins-21 (putative insulin-like peptide alpha-type 1)
- ins-22 (putative insulin-like peptide alpha-type 2)
- ins-23 (putative insulin-like peptide alpha-type 3)
- ins-3 (putative insulin-like peptide beta-type 3)
- ins-4 (putative insulin-like peptide beta-type 1)
- ins-5 (Putative insulin-like peptide beta-type 6)
- ins-7 (Insulin-like peptide 7;putative insulin-like peptide beta-type 4)
- ins-8 (INSulin related)
- ins-9 (INSulin related)

Genes expressed at this stage: WBPaper00005281 (166):
aldo-2, W01G7.4, H10E21.1, gmeb-2, F47B8.3, sre-37, rplp-2.2, pinn-4, str-112, Y105C5B.19, ifg-1, ngat-1, zfp-1, glna-1, sre-51, btbd-10, shl-1, bath-44, F53H8.3, cpg-1, rsks-1, pqn-75, nhr-1, tag-250, F01F1.2,
set-17, nhr-168, F46C5.6, anmt-2, R09A8.5, F13H8.2, acs-19, smg-4, rpn-2, pqn-21, M70.5, nhr-131, rskd-1, sdpn-1, F44A2.5, srh-220, lron-5, snrp-200, ZC123.1, C16C10.4, W05F2.4, aco-1, pycr-4, B0495.7, F44B9.5,
R12E2.7, rpl-5, Y61A9LA.1, oga-1, nhr-127, svh-2, C04F5.8, ptr-8, Y77E11A.12, ajm-1, ain-1, dnpp-1, mcm-2, attf-5, mmad-1, F41C3.2, C17G10.1, aars-2, gei-18, nhr-79, clec-73, slcr-46.1, ipla-7, pfas-1, casc-3,
bath-38, pir-2, hid-1, B0285.6, ZK973.1, tmem-184, F41C3.8, R13H4.5, ogdh-1, pef-1, K12B6.4, F45D11.14, Y70G10A.3, viln-1, memb-1, nsun-1, meg-3, pfk-1.1, esyt-2, C48B6.2, C29H12.6, glt-6, math-42, spk-1, meg-4,
pccb-1, vdac-1, vps-45, sel-2, slc-9B.1, hpo-10, nhr-66, flp-17, fbxa-128, R12C12.6, M03C11.3, asps-1, bub-1, pqn-8, lonp-2, F10E7.9, clec-166, F55G1.6, prx-19, F26A3.5, ran-2, igdb-2, F53B3.3, arrd-6, phlp-2,
acs-11, nud-2, pcyt-2.2, W05B10.4, C11E4.6, wnk-1, rgs-3, glo-4, ztf-11, K08C7.4, F44B9.2, mrp-5, cdh-10, rbc-1, dhs-31, col-180, C14A4.12, Y6B3B.1, dmd-8, hgap-2, bbs-5, rga-3, lys-8, F57C9.4, ndub-5,
kin-31, npp-1, Y116A8C.33, Y11D7A.8, adt-1, rpl-10L, F54C9.7, hlb-1, pac-1, kcnl-2, clec-78, glb-6, mdt-28, B0336.7, ubc-23, hcp-3

Genes expressed at this stage: WBPaper00005281; WBPaper00029055 (5):
ceh-62, ceh-88, F57A8.1, hrpc-1, ztf-18

Genes expressed at this stage: WBPaper00005730 (4):
fkh-10 fkh-5 fkh-8 let-381

Genes expressed at this stage: WBPaper00005754 (4):
far-2, far-5, far-3, far-1

Genes expressed at this stage: WBPaper00005825; WBPaper00032329 (4):
- mir-231 (ncRNA)
- mir-2 (ncRNA)
- mir-230 (ncRNA)
- mir-47 (ncRNA)

Genes expressed at this stage: WBPaper00005825 (5):
mir-233 mir-70 mir-46 mir-65 mir-64

Genes expressed at this stage: WBPaper00005825; WBPaper00042278 (13):
mir-239.1, mir-239.2, mir-248, mir-49, mir-50, mir-58.1, mir-62, mir-66, mir-67, mir-73, mir-74, mir-86, mir-87

Genes expressed at this stage: WBPaper00005825; WBPaper00032329; WBPaper00042278 (19):
- mir-251 (ncRNA)
- mir-250 (ncRNA)
- mir-81 (ncRNA)
- mir-82 (miscRNA)
- mir-232 (ncRNA)
- mir-235 (ncRNA)
- mir-243 (ncRNA)
- mir-76 (ncRNA)
- mir-242 (ncRNA)
- mir-252 (ncRNA)
- mir-63 (ncRNA)
- mir-244 (ncRNA)
- mir-61 (ncRNA)
- mir-75 (miscRNA)
- mir-79 (ncRNA)
- mir-72 (ncRNA)
- mir-90 (ncRNA)
- mir-234 (ncRNA)
- mir-83 (ncRNA)

Genes expressed at this stage: WBPaper00024175 (4):
bbs-8, bbs-1, osm-12, bbs-2

Genes expressed at this stage: WBPaper00024590 (5):
ifc-1 ifp-1 ifb-2 ifd-2 ifd-1

Genes expressed at this stage: WBPaper00024970 (7):
acr-12, acr-14, flp-13, ilys-4, rpy-1, twk-30, unc-25

Genes expressed at this stage: WBPaper00026763 (5):
mlt-11, mlt-10, mlt-8, xrn-2, mlt-9

Genes expressed at this stage: WBPaper00027683; WBPaper00029055 (8):
pqm-1, ztf-3, hmg-6, hmg-1.1, nhr-43, nhr-35, ztf-8, sptf-3

Genes expressed at this stage: WBPaper00027758 (11):
- hsp-3 (Heat shock 70 kDa protein C)
- acer-1 (Acetyl-CoA hydrolase)
- aco-2 (putative aconitate hydratase, mitochondrial)
- gpd-2 (Glyceraldehyde-3-phosphate dehydrogenase 2)
- pdi-2 (Protein disulfide-isomerase 2)
- akap-1 (KH domain-containing protein akap-1;Tudor domain-containing protein)
- F31D4.2 (Sugar phosphate phosphatase)
- T12G3.6 (RWD domain-containing protein)
- col-178 (Nematode cuticle collagen N-terminal domain-containing protein)
- eef-2 (Elongation factor 2)
- lea-1 (Plant Late Embryo Abundant (LEA) related)

Genes expressed at this stage: WBPaper00028754 (19):
- grl-4 (Ground-like domain-containing protein)
- hog-1 (HintN domain-containing protein)
- grl-8 (Ground-like domain-containing protein)
- wrt-9 (WaRThog (hedgehog-like family))
- grl-15 (Ground-like domain-containing protein)
- grd-13 (GRounDhog (hedgehog-like family))
- gpn-1 (GlyPicaN)
- grl-29 (Ground-like domain-containing protein)
- grd-7 (Ground-like domain-containing protein)
- grl-5 (Ground-like domain-containing protein)
- grd-10 (Ground-like domain-containing protein)
- grl-10 (Ground-like domain-containing protein)
- grl-21 (Ground-like domain-containing protein)
- grd-12 (Ground-like domain-containing protein)
- grl-17 (Ground-like domain-containing protein)
- grl-9 (Ground-like domain-containing protein)
- grl-7 (Ground-like domain-containing protein)
- wrt-10 (WaRThog (hedgehog-like family))
- grd-14 (GRounDhog (hedgehog-like family))

Genes expressed at this stage: WBPaper00028908 (4):
nex-1, nex-2, nex-3, nex-4

Genes expressed at this stage: WBPaper00029055 (243):
ceh-20, moe-3, hmg-5, eyg-1, nhr-73, ceh-45, atf-6, aptf-1, C33A12.3, spe-21, ccm-3, dhhc-11, F54F2.9, ceh-49, dve-1, aptf-3, dxbp-1, fan-1, nhr-271, tbx-8, ceh-19, ceh-63, let-607, nhr-133, nhr-196,
nhr-260, nhr-152, ceh-33, B0554.5, nhr-226, nhr-105, nhr-52, ccch-2, nhr-90, nhr-148, nhr-18, ceh-41, sma-4, F58G1.2, nhr-56, dhhc-12, endu-1, C46E10.8, nhr-47, nhr-65, mab-9, atf-8, ceh-57, nhr-58, F10C2.7,
nhr-187, secs-1, ldb-1, Y116A8C.19, pie-1, mrpl-18, ceh-75, attf-6, blos-1, trap-2, ceh-81, Y5F2A.4, srx-41, ztf-31, pole-3, dmd-4, sex-1, ceh-90, F26A3.7, vab-15, nhr-166, npax-2, cebp-1, hmbx-1, nhr-183,
zfh-2, mex-5, rbm-26, ZK512.4, nhr-237, ceh-87, ceh-31, nhr-181, ceh-79, mls-1, lim-4, K09H9.7, zfp-2, phyh-1, nhr-62, T07D10.3, nhr-228, smr-1, ztf-25, ceh-48, ceh-12, K12H6.12, ceh-7, snpc-1.3, dmd-10,
T07F8.4, mec-3, crh-1, mgl-2, nhr-108, F27D4.4, ZK177.3, prx-11, jmjd-2, ceh-39, lim-7, znf-782, T08B2.11, math-35, ceh-58, elf-1, unc-30, C08G9.2, lpd-2, rpa-2, ceh-17, T28H11.8, ceh-23, egl-38, php-3,
rop-1, nhr-179, nhr-176, sprp-4, ceh-14, oma-2, dhhc-14, nhr-137, nhr-119, dyla-1, nhr-113, sdz-12, H16D19.3, irx-1, duxl-1, nhr-258, R07G3.8, nhr-213, hnd-1, C33E10.10, ceh-21, hmg-4, dmd-5, lin-48, F49C12.6,
zip-5, flwr-1, W08E12.7, nhr-15, npax-3, ZK550.6, cey-3, tbx-39, Y116A8C.20, ceh-60, nhr-68, atg-4.1, tsct-1, ekl-4, dsc-1, W05H12.1, ceh-100, ceh-44, ess-2, nhr-51, nurf-1, hmg-20, F29A7.6, med-1, F27D4.6,
ceh-24, ceh-18, ceh-83, unc-42, tbx-37, tab-1, T27A8.2, rcat-1, sptf-2, aptf-4, nhr-165, lim-6, xnd-1, cebp-2, rnf-113, nhr-28, ceh-27, cdkr-3, xpo-7, nhr-180, efl-2, nhr-214, rpn-13, ceh-9, ceh-93,
ceh-82, mnm-2, lsy-27, ccch-3, nhr-132, bgnt-1.8, nhr-63, ceh-32, nhr-3, gei-3, ceh-74, dhhc-10, cey-2, mam-8, dmd-9, npax-1, ztf-22, xbx-1, svh-5, fkh-2, C27D8.4, nhr-57, nhr-42, ceh-5, F13C5.2,
dct-13, ceh-85, nob-1, dac-1, ceh-91, nhr-44, nhr-150, mrpl-40, ceh-43, dnj-11, nhr-123, nhr-37, dmd-7, nhr-71, atf-2, fos-1, nhr-178, slc-46A

Genes expressed at this stage: WBPaper00029386 (5):
ubxn-1 ubxn-2 ubxn-3 ubxn-4 ubxn-6

Genes expressed at this stage: WBPaper00030867 (5):
- hex-4 (beta-N-acetylhexosaminidase)
- hex-1 (Beta-hexosaminidase A)
- hex-3 (beta-N-acetylhexosaminidase)
- hex-5 (beta-N-acetylhexosaminidase)
- hex-2 (beta-N-acetylhexosaminidase)

Genes expressed at this stage: WBPaper00031003 (26):
ZK792.7, tag-348, C18B2.3, tag-278, fbxa-64, ndx-1, T04A6.1, D2007.1, pqn-24, Y97E10AR.2, anmt-3, madd-3, F09B9.4, K09A9.6, sgca-1, sri-19, R04B5.5, T12D8.9, zig-7, pho-14, aakg-3, mlc-1, F21H7.3, sgcb-1, mig-17,
set-18

Genes expressed at this stage: WBPaper00031066 (12):
glb-1 glb-11 glb-12 glb-18 glb-2 glb-20 glb-23 glb-24 glb-26 glb-27 glb-4 glb-8

Genes expressed at this stage: WBPaper00032329; WBPaper00042278 (8):
mir-245, mir-247, mir-255, mir-259, mir-268, mir-270, mir-35, mir-41

Genes expressed at this stage: WBPaper00032329 (11):
- mir-797 (ncRNA)
- mir-59 (ncRNA)
- mir-794 (ncRNA)
- mir-785 (ncRNA)
- mir-784 (ncRNA)
- mir-360 (ncRNA)
- mir-788 (ncRNA)
- mir-359 (ncRNA)
- mir-392 (ncRNA)
- mir-793 (ncRNA)
- mir-355 (ncRNA)

Genes expressed at this stage: WBPaper00034649 (5):
K08B12.1, C29F5.1, F58H1.2, ctsa-1.2, gnrr-1

Genes expressed at this stage: WBPaper00036257 (4):
- nhr-154 (Nuclear hormone receptor family member nhr-154)
- nhr-136 (Nuclear hormone receptor family member nhr-136;Nuclear receptor domain-containing protein)
- nhr-153 (Nuclear hormone receptor family member nhr-153)
- nhr-209 (Nuclear hormone receptor family member nhr-209)

Genes expressed at this stage: WBPaper00037599 (5):
cah-6, cah-5, cah-2, cah-3, cah-1

Genes expressed at this stage: WBPaper00039866 (12):
- tmem-17 (transmembrane 17 domain-containing protein)
- clip-1 (CAP-Gly domain-containing linker protein 1 homolog)
- nssp-59 (Protein quiver)
- F10E9.1 (uncharacterized protein)
- F58E6.11 (uncharacterized protein)
- dyf-18 (Protein kinase domain-containing protein)
- mks-3 (Meckelin)
- Y53G8AM.4 (RING-type domain-containing protein)
- tmem-231 (Transmembrane protein 231)
- oac-59 (Acyl_transf_3 domain-containing protein)
- F55A4.3 (Stress-associated endoplasmic reticulum protein)
- dyf-17 (Verprolin)

Genes expressed at this stage: WBPaper00040962 (6):
clp-7 clp-1 clp-2 tra-3 clp-4 clp-6

Genes expressed at this stage: WBPaper00041208 (6):
mut-14, mut-15, mut-16, mut-7, rde-2, rde-3

Genes expressed at this stage: WBPaper00042278 (21):
mir-246, mir-253, mir-254, mir-256, mir-257, mir-260, mir-261, mir-262, mir-264, mir-265, mir-266, mir-267, mir-269, mir-271, mir-272, mir-36, mir-37, mir-38, mir-39, mir-40, mir-78
